Organism: Mus musculus
Source: CellMarker 2.0
Tissue: Brain
Condition: Glioblastoma

Marker genes (3):
- Ptprc (protein tyrosine phosphatase receptor type C): experiment (PMID 32764562)
- Cd4 (CD4 antigen): experiment (PMID 32764562)
- Cd3e (CD3 antigen, epsilon polypeptide): reported as CD3; experiment (PMID 32764562)

Cell type: CD4+ T cell, Brain, Glioblastoma
Cell Ontology: CL:0000624
Papers: Immune phenotyping of diverse syngeneic murine brain tumors identifies immunologically distinct types. Nature communications 2020 (PMID 32764562)
